ZBED6 (Homo sapiens): relations recorded in curated interaction databases

ZBED6 interacts with ARL11 (BioGRID) [PMID 35844135]; ESR1 (IntAct/BioGRID) [PMID 31527615]; GGA2 (BioGRID) [PMID 31076515]; SMC6 (IntAct/BioGRID) [PMID 26496610]; VIRMA (BioGRID) [PMID 29507755].